microRNA: mmu-miR-5107-3p
Species: Mus musculus
Database: DIANA-TarBase v9

Targets supported by HITS-CLIP (1):
- Spcs3 (signal peptidase complex subunit 3 homolog (S. cerevisiae))
